Compound: Integrin antagonist 27
Species: Homo sapiens
Database: Probes & Drugs

Targets (12):
- RECQL (RecQ like helicase): biochemical pActivity 4.5
- FTL (ferritin light chain): biochemical pActivity 4.65
- CTDSP1 (CTD small phosphatase 1): biochemical pActivity 5.66
- TDP1 (tyrosyl-DNA phosphodiesterase 1): biochemical pActivity 5.55
- FFP: biochemical pActivity 4.4
- ITGB3 (integrin subunit beta 3): biochemical pActivity 7.75
- ITGAV (integrin subunit alpha V): biochemical pActivity 7.75
- POLB (DNA polymerase beta): biochemical pActivity 5.4
- APEX1 (apurinic/apyrimidinic endodeoxyribonuclease 1): biochemical pActivity 4.85
- L3MBTL1 (L3MBTL histone methyl-lysine binding protein 1): biochemical pActivity 5.0
- DNMT1 (DNA methyltransferase 1): biochemical pActivity 5.22
- MEX-5: biochemical pActivity 4.27
